GO term: circumferential growth involved in left ventricle morphogenesis
Species: Rattus norvegicus
Database: Gene Ontology annotations
Description: The morphogenetic growth in which the left ventricle grows expanding its external boundary.
Identifier: GO:0003243
Parent terms: is a growth involved in heart morphogenesis; part of cardiac left ventricle morphogenesis
Aspect: biological process
Evidence codes: ISO sequence orthology

Genes annotated directly (1):
- Ahr (aryl hydrocarbon receptor): involved in, ISO
